Organism: Xenopus laevis
Source: Gene Ontology annotations
Aspect: biological process
Evidence codes: IEA electronic annotation

Genes annotated directly (1):
- slx4.L (SLX4 structure-specific endonuclease subunit L homeolog): acts upstream of or within, IEA

Further genes annotated to more specific terms (1):
atm.L

GO term: positive regulation of telomere maintenance
Any process that activates or increases the frequency, rate or extent of a process that affects and monitors the activity of telomeric proteins and the length of telomeric DNA.
Identifier: GO:0032206
Synonyms: up regulation of telomere maintenance; up-regulation of telomere maintenance; upregulation of telomere maintenance
Parent terms: is a regulation of telomere maintenance; is a positive regulation of DNA metabolic process; is a positive regulation of chromosome organization
Regulates: positively regulates telomere maintenance
Child terms with annotated genes: positive regulation of telomere maintenance via telomere lengthening (1)
